Organism: Mus musculus
Source: DoRothEA, low-confidence levels D and E
Confidence scale: A (highest, curated) to E (lowest, predicted from motifs or co-expression)

Confidence E, positive mode of regulation (463):
Rbm10, Pdcd6, B4galt7, Rbm42, Ndufs8, Tmem205, Wdr13, Arl5a, Zdhhc12, Zfp467, Actr3, Rps16, Nprl3, Nrsn2, Wdr45, Trex2, Drap1, Rom1, B3galt6, Atp5me, Nelfe, Bbln, Pmf1, Nubp2, Zfp524,
Rhot2, Ccr10, Ttc34, Arl8b, C1qtnf4, Tmem80, Rex1bd, Ankrd39, Cd2bp2, Cactin, Rasl10a, Usf2, Rtl8b, Efemp2, Uqcc3, Mrpl2, Psmb4, Actl10, Ppp1r14a, Necab3, Crtc1, Klhl22, Cbx6, Nenf, Ring1,
Edf1, Zfp865, Scarf2, Zfp414, Eva1b, Hmg20b, Map2k2, Uqcc5, Cdipt, Prpf31, Antkmt, Abhd17a, Fbrs, Tmod3, Atp11b, Hexd, Nr2f6, Cst3, Evi5l, Il13ra1, Sharpin, Tpgs1, Smarcd2, Ndufb1, Med22,
Ankrd54, Polr2i, Tmem160, Coro7, Idh3g, Nt5dc2, Katnb1, Mrps34, Pigq, Rras, Ptges2, Pycr2, Fyttd1, Nsun5, Wfs1, Ercc1, Fbrsl1, Bcl10, Zfp316, Tfpt, Sdf4, Ogfod3, Dtx3, Bola1, Ptpn18,
Adissp, Jmjd4, Sdhaf1, Tstd1, Vta1, Babam1, Mxd4, Epn1, Pak2, Snx21, Wdr24, Emilin1, Noxa1, Rilp, Nat9, Chchd10, Acbd4, Cuedc1, Urgcp, Rps21, Zfp579, Chmp1a, Stk11, Ndufa11, Tnrc18,
Telo2, Tusc2, Jmjd8, Cirbp, Rab11b, Cysrt1, Tbc1d16, Rnaseh2c, Rangrf, Borcs8, Azin1, Bbs5, Pmpca, Dennd6b, Mrpl55, Lrp3, Inpp5k, Scand1, Mrps21, Il17rc, Mospd3, Trir, Stk16, Rhof, Mpg,
Ndufb8, Ptbp3, Sod3, Gltpd2, Tmem198, Lemd2, Marchf9, Slc39a3, Fam234a, Lamp2, Acap2, Rps15, Nosip, Cfap410, Trpt1, Elob, Bcl2l12, Shisa4, Slc33a2, Mta1, Sphk2, Zfp358, H1f10, Micos13, Gng12,
Marchf2, Enkd1, Fam174c, Iffo1, Madcam1, Bltp3b, Prr22, Tmem25, Gadd45gip1, Abhd14a, Nudt22, Lamtor1, Slc27a5, Naglu, Repin1, Ltbp3, Ppp1r35, Bcl7c, Surf1, Strn, Pfdn6, Mrps26, Msrb2, 4933405L10Rik, Gpaa1,
Elof1, Chlsn, Zdhhc24, Polr2l, Siva1, Surf2, Gna13, Zfp771, Atox1, Dbnl, Naa10, Cuedc2, Ncbp2as2, Ubald1, Fpgs, C030006K11Rik, Mblac1, Tcea2, Frs3, Pcsk1n, Pgp, Commd4, Pcbp4, Yes1, Zdhhc8,
Zfp688, Lztr1, Coro1b, Cavin3, Ydjc, Slk, Ppp1r16a, Gatd1, Rabl6, Slc25a35, Gnai3, Trmt61a, Ccdc124, Cast, Pin1rt1, Zfp446, Mcrs1, Trappc5, Trmt2a, Zdhhc1, Pex16, Tmem134, Tradd, Ikbkg, B9d1,
Zfp444, Nme3, Hyi, Rnf215, Ccdc85b, Foxo6, Rp2, Kxd1, Qtrt1, Pdlim7, Praf2, Slc39a13, Lmf2, Fbxl15, Idua, Ap1m1, Fam3a, Pfn1, Orai3, Mrpl41, Hs1bp3, Ssbp4, Eif3g, Pin1, Vps4a,
Tmem259, Mettl26, Ndufb7, Tspan4, Cby1, Tle5, Pgls, Hyal1, Amdhd2, Rhbdd3, Nme4, Fbxl8, Gps1, Cdc37, Nudt18, Yju2b, Inafm1, Nt5c, Arfgap2, Sptlc1, Qki, Lmf1, Ndufb10, Snx17, Zfpm1,
G6pc3, Abcd1, Mzf1, Mbd3, Dpm3, 1700003E16Rik, Zfp513, Pex39, Pex14, Cyb561d2, Eif6, Naxe, AI837181, Cops6, Zfy1, Yif1a, Fgfbp3, Dnajc30, Slc2a8, Kcnip3, Tcta, Idh3b, Aspscr1, 9430015G10Rik, Arl2,
Pet100, Uqcr11, Elp6, Tmem222, Slc49a3, Znhit1, Urod, Dpp7, Fiz1, Actr1b, Nat14, Taf10, Zbtb21, Wasl, Trappc12, Manbal, Emc2, Taf6l, Naa60, Speg, Get4, Zfy2, Ndufaf3, Stub1, Rab34,
Lrrc14, Gipc1, Cited4, Ptdss2, Fis1, Aurkaip1, Oxld1, Nrbp2, Cnpy2, Sigmar1, Pnkp, 5730409E04Rik, Ctdsp1, Mtpn, Gnptg, Cenpb, Bach1, Plekhf2, Prrt3, Ndufs6, Wiz, Dguok, Tsr3, Zbtb45, Cdc73,
Fbxl12, Mrpl28, Dda1, Rabac1, Trappc14, Mus81, Arf5, Sirt6, Triobp, Gpr173, D8Ertd738e, Cisd3, Mcrip1, 1110065P20Rik, Ero1a, Ndufaf8, Slc48a1, Rhbdd2, Dipk1b, Mrpl23, Itpa, Btbd2, Tmem129, Bicra, Ccdc106,
Rpl36, Mogs, Plppr2, Vps28, Map3k12, Metrn, Ccdc24, Rtl8c, Decr2, Thap7, Sorbs3, Yju2, Vkorc1, Atp5f1d, Brat1, BC029722, Fam98c, Snapc2, Gfer, Tmem161a, Rnf220, Ppp6r2, B3gat3, Pycr3, Ebf4,
Acbd3, Dus1l, Ube2j2, Coq4, Bax, Acd, Spaca6, Mcrip2, Eri3, Zfp428, Pex11g, Rtl8a, Abhd8, Syce1l, Ranbp3, Obsl1, Polrmt, Tmem175, Sgsh, Rpl13, Rps19bp1, Fbxl9, Ubox5, Tmub1, Cst5,
Fastk, Zfp784, Cdpf1, Hint2, Mllt1, Ocel1, Scaf1, Fam229a, Miip, Mbd6, Ppp1r12c, Ttc36, Slc25a45

Transcription factor: Zfp580 (zinc finger protein 580)
